BronchialEpithelialCells
Homo sapiens, Enrichr library Human Gene Atlas

Set type: genes expressed above or below average in a tissue or tissue sample
Resource: http://biogps.org/downloads/

Genes (280):
ACOT9, ACSL3, ADAM9, ADGRF4, ADK, AHNAK2, AKR1C1, AKR1C2, ALDH1A3, ALDH7A1, AMIGO2, ANAPC10, ANXA2, ANXA2P1, ANXA2P2, ANXA2P3, ANXA3, AP1S1, AREG, ARTN, ASB1, ATG5, AVEN, B3GNT5, BAIAP2L1,
BAK1, BICD2, BNC1, BRMS1, BZW1, C19orf33, CARD10, CAV1, CAV2, CBLC, CCNG2, CD109, CD44, CDCP1, CDH3, CDKN1A, CELSR1, CFAP251, CLCA2, CLTB, CNIH4, COL17A1, COL7A1, COPG1, CORO2A,
CPD, CSNK1A1, CSNK2A1, CYP27B1, CYP2B6, DIMT1, DKK1, DNAJC10, DSC3, DSE, DSG2, DST, DUSP14, DUSP7, EHD2, EI24, EIF4E, EIF4EBP1, ELL2, EMC1, EPS8L2, ERCC1, ESRP1, ETHE1, EXT2,
F11R, F3, FAF2, FARS2, FAT1, FDFT1, FERMT1, FGFBP1, FKBP1A, FLNB, FLRT3, FOXD1, FST, FTSJ1, FXYD3, FZD6, GADD45A, GALE, GALNT3, GCLC, GFPT1, GJB2, GJB3, GJB5, GLRX3,
GM2A, GMFB, GOLGA1, GOLT1B, GPR153, GPR87, GSK3B, GSTO2, GSTP1, HADHA, HAUS4, HIF1A, HMGA2, HMGB3P1, HMGCR, HMGCS1, HSP90B1, IDI1, IER3, IGF2BP2, IL18, IL1A, IL20RB, INPP4B, IRF6,
ITGA2, ITGA3, ITGA6, ITGB4, ITGB6, JAG1, JAKMIP3, KCTD9, KLF7, KRT14, KRT17, KRT19, KRT5, KRT6B, LAD1, LAMA3, LAMB3, LAMC2, LAMTOR5, LDLR, LIMA1, LOC100292959, LOC402069, LRP11, LRRC42,
LRRC8A, LUZP1, MAPK13, MCHR2, MDFI, MDGA1, MEAK7, MED24, MET, METTL5, MICA, MICALL1, MPHOSPH6, MRPL13, MSMO1, MT1E, MT2A, MTFR1, MUC19, MYO1B, MYOF, NET1, NMD3, NPM3, NQO1,
NSDHL, NT5E, ORMDL2, P2RY2, PANX1, PARD3, PDPN, PERP, PHLDA1, PIR, PLAU, PLEK2, PLGRKT, PLS3, PNLIPRP3, PNPLA4, PORCN, PPP4R1, PRKCI, PSMB5, PSMD12, PSME3, PTGR1, PTHLH, PTS,
PYGB, RAB25, RAB38, RHOD, RIGI, RND3, RRAS2, RTTN, S100A10, S100A14, S100A16, S100A2, S100A6, SARS1, SAT1, SCD, SCUBE3, SEC23B, SEMA3C, SEMA3F, SERINC2, SERPINB5, SERPINB7, SFN, SH2D3A,
SHC1, SIRT6, SLC16A1, SLC16A3, SLC38A2, SLC6A15, SLC7A5, SNAI2, SNX7, SOWAHC, SOX15, SPHK1, SQLE, SQSTM1, SRP72, SSH3, STK17A, STN1, SUGCT, TACSTD2, TBC1D2, TENM2, TGFA, THBS1, TIMM17A,
TIMM23, TIPARP, TMBIM1, TMEM40, TNFRSF12A, TOM1L1, TP53TG1, TP63, TPBG, TRAF3IP2, TREM2, TRIB3, TRIM7, TSPAN1, TUBB6, TWF1, TXN, TXNDC17, UCHL3, UCHL5, ULBP2, UPP1, URB1-DT, USHBP1, VEGFC,
WNT7A, YAP1, YKT6, ZBED2, ZNF687
